GO term: delta(3)-delta(2)-enoyl-CoA isomerase activity
Species: Xenopus tropicalis
Database: Gene Ontology annotations
Description: Catalysis of the reactions: a (3Z)-enoyl-CoA = a 4-saturated (2E)-enoyl-CoA or a (3E)-enoyl-CoA = a 4-saturated (2E)-enoyl-CoA.
Identifier: GO:0004165
Synonyms: delta3-cis-delta2-trans-enoyl-CoA isomerase; delta3-delta2 enoyl-CoA isomerase activity
Parent terms: is a intramolecular oxidoreductase activity, transposing C=C bonds
Aspect: molecular function
Evidence codes: IBA biological aspect of ancestor; IEA electronic annotation

Genes annotated directly (5):
- echs1 (enoyl-CoA hydratase, short chain, 1, mitochondrial): enables, IEA
- eci1 (enoyl-CoA delta isomerase 1): enables, IEA; IBA
- eci2 (enoyl-CoA delta isomerase 2): enables, IEA; IBA
- eci3 (enoyl-CoA delta isomerase 3): enables, IBA
- ehhadh (enoyl-CoA, hydratase/3-hydroxyacyl CoA dehydrogenase): enables, IEA
